Organism: Homo sapiens
Source: CellMarker 2.0
Tissue: Myocardium
Condition: normal

Marker genes (1):
- IL6 (interleukin 6): reported as IL-6; experiment (PMID 35354295)

Cell type: Vascular cell, Myocardium
Papers: Impact of Age on Systemic Inflammatory Profile of Patients With ST-Segment–Elevation Myocardial Infarction and Acute Ischemic Stroke. Stroke 2022 (PMID 35354295)
